microRNA set: NONHSAG024758
Species: Homo sapiens
Database: miEAA, NPInter mature

microRNAs (4):
- hsa-miR-28-3p
- hsa-miR-328-3p
- hsa-miR-346
- hsa-miR-494-3p
